dosage compensation by inactivation of X chromosome (GO:0009048)
Mus musculus, miEAA, GO Annotations indirect mature

microRNAs (17):
- mmu-miR-466l-5p
- mmu-miR-26a-5p
- mmu-miR-466k
- mmu-miR-34a-5p
- mmu-miR-30e-5p
- mmu-miR-136-5p
- mmu-miR-208a-5p
- mmu-miR-200b-3p
- mmu-miR-425-5p
- mmu-miR-340-5p
- mmu-miR-211-5p
- mmu-miR-188-5p
- mmu-miR-466l-3p
- mmu-miR-466d-5p
- mmu-miR-466i-5p
- mmu-miR-155-5p
- mmu-miR-204-5p
